# AUCCAUA

Organism: Arabidopsis thaliana
Source: miEAA, miRBase Seed family mature

microRNAs (1):
- ath-miR774b-3p
